PD218163
Homo sapiens, Probes & Drugs

Targets (4):
- KIT (KIT proto-oncogene, receptor tyrosine kinase): biochemical pActivity 6.97
- LCK (LCK proto-oncogene, Src family tyrosine kinase): biochemical pActivity 5.56
- MAPK14 (mitogen-activated protein kinase 14): biochemical pActivity 6.34
- SRC (SRC proto-oncogene, non-receptor tyrosine kinase): biochemical pActivity 5.42
